Organism: Homo sapiens
Source: TFLink, small- and large-scale evidence (part 1 of 2)

Targets (5272):
ARHGDIB, CFAP298-TCP10L, NMNAT1, RBM17, KLRG2, CHD9, SLC35B3, RHCE, DHRS3, IGSF9, TOR1B, C5orf63, SOX7, EIF2B1, WNK3, DHRS2, LRRC1, PSMC6, TMEM185A, ZNF304, CPOX, OPA1, MYPN, SDR42E1, FBXO32,
CREM, DENND3, MINPP1, ZNF582, GCC2, BAHCC1, PDCD6, NHLRC3, FUT6, SPTSSB, MIB1, PAF1, CTNNA1, CAMTA1, SLC43A1, MBD3L1, CWC27, COX16, ASH2L, RBM4B, RDH5, ARHGEF16, AP1AR, ZNF671, MFAP3L,
ZNF10, LRRC59, ZNF569, ATRX, TMEM179B, IRX2-DT, LZIC, SLC38A1, TM2D2, GOLM2, GALM, LY6K, SMIM14, TMEM41B, PSMG1, XYLB, CADM3, MANSC1, PAXIP1, TRMT13, AMN1, VPS29, MTAP, RUSC2, VAMP4,
LRCH1, PDE5A, PGK1, C9, PTGDS, HIKESHI, DLD, VPS8, ACBD7, TMEM82, CDK17, TTC14, MYO1F, DNAJC16, BBS4, BARX2, BCKDHA, RALGAPA2, STX19, TTL, CD2BP2, TICAM2, UNC5CL, MTERF3, RTL10,
DCP1A, HAPSTR1, ABCB8, LIPA, ABITRAM, DCPH1, SPPL3, FBXO34, M6PR, VSNL1, PLBD1, BHLHE40, CCNO, RAB2A, ACYP2, RAB2B, FKBP14, SETD4, ETFA, RTEL1-TNFRSF6B, MDFI, MAOA, MPI, ADRA2B, THRB,
TAF3, F2RL1, EEA1, SPIRE2, CFAP20DC, MAVS, RIOK2, C1orf159, FNIP1, RTN4IP1, TIPRL, LRRC10B, STX11, FBXL7, CHEK2, SASS6, HPS4, DYSF, CENPP, SSH3, TMEM182, C1QTNF2, BLVRB, CEP76, TOR1AIP1,
FSBP, INO80C, NGRN, PLLP, RTN4RL2, DNAJC13, USP49, PLAG1, LPAR5, RGS5, PPAT, E2F3, S100A9, GMPPA, PLPP5, EGLN2, RANBP9, ATP6V1C2, CCZ1, ZNF345, TBC1D8B, ZNF549, VWDE, SPCS2, ZNF697,
TBC1D4, CAV1, STX7, TMEM205, EIF4G2, RYBP, HDAC4, EBLN2, ZNF181, TRAPPC9, NDUFS7, DUOX1, SLC16A1, FBXW11, RDH14, SLC49A4, MSGN1, MGAT2, WIPI1, UBE3D, DCUN1D2, MAPDA, NKAPD1, TRIM46, FNBP1,
RASSF4, COL4A5, TSPAN14, HMGXB4, HSD17B11, STX16, CCNL1, DNAAF5, ALPK2, TBCD, CCL19, KLHL7, GPHN, CSRNP2, ACY1, GRB2, SLC25A45, WDR89, GSDME, KCTD10, WDR48, MTG2, CIP2A, BATF, RBM22,
EFCAB7, FRS3, COL17A1, SIL1, ITGA2, MATCAP1, PANO1, MRPL49, ACBD6, RYK, TICRR, DDIT4, CYB561, ACADVL, AUTS2, PRELID3B, CES4A, CCP110, PNO1, PIR, KRTAP4-6, MAPK3, NOC4L, STT3A, CNOT12,
TM9SF1, ZNF268, ZGRF1, EOGT, UBE2Q1, ASCL2, IFT70B, INKA1, ALDH5A1, MFGE8, ELMO3, FECH, DYNC2H1, RAB28, BRCA1, ZFP62, FOXJ3, NEK9, ST3GAL2, EVA1C, CKLF-CMTM1, RBMXL1, FAM53B, PLS1, MLIP,
CTC1, TRIM14, HUNK, NUP37, KIF1B, ZNF891, SLC39A6, SYNE4, ZNF664, COG3, SKIDA1, DEPTOR, USPL1, SYPL1, ZNF708, TM9SF3, AFTPH, GOT2, TTLL13, APOBEC3D, TRAF4, COA3, MSANTD2, SAA2-SAA4, RITA1,
ITPR2, STPG2, PLRG1, PHKG1, RICTOR, LAMB1, TTPAL, ACOT13, DST, SP1, ZNF19, SMARCA4, MAP3K10, ATP2B1, STK10, TM7SF3, MED10, CLEC7A, BORA, PIP4P2, NMT1, PKMYT1, IRAK1BP1, ASIC3, PLAAT1,
EFCAB10, CCDC126, LIX1L, TBC1D15, POLI, SNAI1, RFESD, TPT1, MAP7D2, PHF13, CREBL2, BEND3, ZSCAN23, DSC2, ANXA3, CHRNA9, MICOS10, ABCD3, SFT2D1, CCDC25, E2F7, CFAP299, DNAJC25, RABAC1, TAOK2,
UXT, ELOVL4, GIPR, ZNF682, RABGAP1L, RIF1, IPO8, TTC5, ACAD10, OR5K2, HSD17B6, RIMKLA, CAPN2, SLC6A6, MRS2, PGD, MRPL36, VAMP8, RGS9BP, ANKHD1, POFUT2, EPB41L5, SNAP23, C19orf48P, UTP23,
NOD1, NOSIP, BTK, ATP6V1E1, MED31, ARHGAP40, EXOC1, MROH8, CCDC83, SRI, UMAD1, TMEM127, MOGS, SPOPL, UBR5, KMT2A, CHORDC1, ZNF763, PPIA, URGCP-MRPS24, ZNF710, CCDC191, SECISBP2, RALB, MAZ,
ENOX2, MRTFA, PLXNA4, TCTN3, FDX1, NIP7, OS9, MAU2, TRIM62, SPRY4, PAAT, USP3, SH2B3, IFT20, THAP4, PPFIBP1, NBPF3, NDRG1, ACTR8, IFT70A, SLIRP, TMEM52B, BOP1, MRPL16, RAPGEF6,
TNFRSF21, ATAD5, TMEM106B, NEK5, DIAPH2, GLOD5, YBX1, CSPP1, LSM14B, SLITRK5, NRIP2, TTLL7, ZNF599, VPS39, TLE6, PROKR1, PHF3, ISY1, FZD4, ZNF572, KCNG3, SLC68A1, PRKAA1, TM4SF19, USP15,
CNOT6, GOLGA7B, SIPA1L3, CSNK2A1, PMEL, IL1R2, CNOT9, CDS1, WBP1, TMEM95, TENT4B, ARMCX1, GOLGA5, ACTA1, ANKRD18A, MIOS, C4orf46, GNAT2, SPRED1, ALMS1, ALG3, IKZF2, STX5, EDN1, KDM4B,
CENPT, LASP1, PROSER1, PCYT2, FLYWCH2, METTL4, IVL, ASAP2, PTGES3L, FAM229B, LRRC40, ZNF768, RNASE4, KLRG1, ATP1B1, TTC9C, PROSER3, ELL3, CNTN1, GMEB2, PPM1M, PRKCSH, PRKCD, ZNF75A, INSR,
SIRT6, GPRC5A, ST20, RBM15B, LAMP1, CDCA5, RCC2, KCNV1, DDX25, RBM19, RRP9, GPN1, CLDN16, PDIK1L, KCTD11, FAF1, KHSRP, RILPL2, ANXA4, SULT1E1, PDZD2, SYK, HAS1, BSDC1, BKGD,
PRELID1, ASB8, IFT54, BICD2, SENP7, DLX4, TMEM87B, TRMT10C, SAMM50, GPR15LG, SERINC4, CAD, NT5M, TSSC4, DLG2, SEC14L5, CUL9, TRIM68, UBTF, RGL1, HSPB8, DNAJB1, HIF1A, CD274, CCNG2,
SYNCRIP, RPL3L, CNOT1, ZNF30, CDC16, LOC645967, FBXL8, THOC1, PSAT1, TMED1, MYO5A, METTL21A, GTF2H1, BAG1, C2orf68, OSGIN2, HSD11B2, ZNF37A, VTCN1, POT1, TMEM147, ZMAT5, PPRC1, FGD6, FAM133B,
UNC50, ANLN, PARP3, IKZF5, DNAJA2, LAMB3, LMO4, ZSCAN20, ZNF497, RBAK, ZNF142, GJB3, CTDSPL2, CARD9, AUH, ZNF581, WSB1, MED28, JDP2, MEIS2, LUC7L, ESPN, TMC7, ANAPC7, ATIC,
CFAP73, PPP1R3B, SATL1, UBE2E1, CNTD1, ELF1, GJA3, KIAA1143, CERS2, TMPRSS11F, TTC3, GNAO1, AKAP9, PLEKHM3, ZNF383, SP6, MYC, MRI1, ISYNA1, TSLIG3C, FOSL2, VPS33A, ATXN1L, FAM149B1, IARS1,
RAD9A, EMC3, CCDC150, EPG5, TANGO2, GSK3A, FLAD1, ARL11, RSL24D1, PSMB5, MRPS18C, CASTOR1, RBM25, COG8, TRAV38-1, SMARCC1, TAF4, COG7, SNRPA, PEX26, DHCR24, ZNF774, GALNT10, KIF18A, ESR2,
SMAD7, TP53I13, HYAL3, ZNF79, PPM1B, DEFB1, KCTD16, FAXDC2, THAP8, BROX, CCDC28A-AS1, ATP5F1A, HSPA9, IRGQ, RMI1, KIF23, MYO1G, PRPSAP1, KDM6B, TRAPPC12, ERI1, NDUFS6, ATP5PD, KIDINS220, STOM,
NSD2, TAS2R1, SDE2, USP54, RPL37, TMEM221, TSLIG3A, GMPR, HSF2BP, ZNF440, GIPC2, GNPAT, GNB1L, SHC3, RMND1, MRPL9, MRPL47, BCAS2, DNAJB4, SEC22B, COG2, NAT9, ZNF41, MYH10, FREM2,
TTC22, CCDC12, DMAC2L, CD320, ZFPL1, RASL11A, EBPL, SLC25A15, PWP1, ORMDL2, SLA2, VPS13B, STX8, FDX2, NAGPA, SMCR8, THAP10, XRCC6, MYDGF, AMOTL1, MSH2, KPNA4, VRK3, GTF3C4, TMEM267,
ELP1, FZR1, VTA1, RAP2B, ANAPC5, CER1, APOL3, LCA5, DCP1B, RHOV, CCT4, CCDC121, TRAM2, TP53BP1, SCARB2, SNF8, KCNJ6, PGBD3, ACIN1, STXBP3, FAM117B, RPN2, RIOK3, OTOP2, ITGA3,
TNIK, ERAP2, NR4A3, IRX2, GDF5, RPL27A, TESK2, MAN2B1, PRAF2, VTN, AZI2, ING2, AGFG1, ZNF775, SP4, DHPS, ZRANB3, SELENOF, TP53, HNRNPDL, RNF34, C8orf48, PATZ1, INTS10, RANBP10,
CYP4V2, LHPP, AQP10, DEPDC1B, KYAT3, PDSS2, WNT2B, CCDC3, AAMP, P4HA2, UFSP1, KLHL11, SLC37A2, ANKRD12, EME2, MGME1, PGBD4, ADAM30, ANKRD7, MMS19, LRP2BP, H2AZ1, ZNF350, ZNF35, DCAF16,
BABAM1, LIPN, ANKHD1-EIF4EBP3, PIGL, OXCT1, VAMP1, PUM1, STMN2, DTL, FAM53C, ACER1, PCLAF, ZNF419, SLC35B1, CNOT11, TMX2, LRP3, UBAP2L, GEMIN6, ZNF550, ATG3, ACP6, TBCC, POU3F1, PPFIA1,
GNA13, PDZD8, C20orf141, ZNF277, NADK2, SGO2, NAT10, BMS1, PTGS2, TRAJ7, LOC402624, PPP1R36, NUP205, PSMB4, PATJ, RMDN1, PABPC4, TECPR2, SCAPER, ZFP2, WDFY2, NPAT, DAND5, ALG9, TRAF7,
ENAH, SMG5, BNC2, RNF6, MPND, TMPO, CLCN3, MOCS3, LRRC27, ZBTB7B, TAF2, TMEM239, FOXRED1, ZNF462, LEMD3, SNX9, EPS15, MTMR14, SNRPE, KLHL20, SNRPB2, SNRNP200, EIF2B3, REL, ARIH1,
IMPDH1, FBXO27, SYNGR4, L2HGDH, TMSB10, LRRC28, CEMP1, ZNF628, CDCA8, H2BC4, LIN52, NCOA7, CHSY1, PDIA4, ATG4B, UCHL1, TRPM4, FAM162A, WDHD1, PRIM1, TOPORS, MAD2L1BP, MCRIP2, EFCAB11, ZNF638,
RBM6, GSTP1, BTRC, STC2, ERN1, EPHB1, ZSCAN32, VPS16, TOP6BL, TUBGCP6, VNN2, RRAGD, TRNT1, H2BC21, VASH1, ZNF180, BCL2, FARSB, HRNR, SWAP70, PLEKHA8, ASXL1, FGF11, LOC112694756, GALNT12,
PPP6R1, DCUN1D3, GHRHR, PPEF1, BTBD9, ZSWIM7, SIN3B, SGMS1, VPS72, KCNJ2, CA14, KMT2B, BRK1, C11orf16, HOXD8, TM6SF1, TMCO1, IFT27, TNFAIP3, STEAP4, SERPINE1, TAF13, ZDHHC7, MRPL17, DSCAML1,
ZNF443, LONP2, NME2, DSC1, SLC35E4, MNMIP1, BCLAF1, DIPK1A, ALDH4A1, BUB1B, CFAP43, KLK9, ZDHHC12, SLC22A23, MPC1, SUPV3L1, RBIS, GPRIN2, EPB41L4B, THAP2, ANGPTL4, CENPQ, GCSH, ID4, PIGT,
CFAP20, LETMD1, ELP2, EHBP1L1, BTC, TIGIT, AQP3, ATG10, GABPB2, NOP58, PDSS1, FEN1, AHCTF1, ZZEF1, ARV1, BBOF1, LATS2, GTF2A1, MTMR9, PPM1D, FUCA1, HBP1, HECW1, RGP1, DENR,
NBL1, CDK2, MED12L, SFXN3, UBB, TRIB1, AMPD3, GID8, CAMLG, F2R, INO80B, COL21A1, ZNF667, FKBP4, BCS1L, RAB7B, FAIM, RNFT1, TIPIN, USP24, CEP44, RSRC1, DDHD1, ALKBH3, COL8A1,
EHD3, LXN, DENND4A, AMBRA1, WDR59, LYRM4, ORMDL1, CDKN2B, TOP2B, COG4, PHC3, PPIH, FIG4, SLIT2, SLC38A6, DSTN, SDAD1, HEATR5A, MTDH, NEURL1, ZNF554, CEP43, CAPRIN2, MAPK8IP3, TAF10,
SNX11, INTS9, ZNF610, CARNMT1, CCT7, SAP18, ZNF562, HSPA13, ZWILCH, PDCD2, BCAT2, BAD, SHMT2, ZRSR2, PRKRA, H2AC11, CHMP3, SNX15, C9orf152, TYMP, MTERF1, ANKRD40, ZNF510, DYNLL1, ZNF622,
NBDY, PRAG1, RGS10, EIF4ENIF1, XDH, DAB2IP, SLC39A11, IL23A, ZBTB48, ZNF285, PCDH7, WDR83, PLIN4, SF3B4, P3H1, MAML2, RPL7, WFDC5, TTF1, SUPT7L, UBIAD1, HAVCR2, ST3GAL4, ULK4, GOT1,
SLC16A2, ANKRD11, ATP7A, APOL6, TIMM9, MPHOSPH6, JMJD6, VEZT, CRACDL, MAF, NUCKS1, OSBPL1A, CAMSAP3, TTC39B, FMC1, PNPLA8, TMEM250, CYP2C18, ZSCAN12, CCDC186, BRCA2, RPS16, ISG15, YIPF5, FIBCD1,
MAFB, RPL24, POC1B, GPT2, PRTFDC1, LYNX1, LPXN, PTDSS1, AVPR2, ZNF692, PLEKHF2, SGO1, TRMT9B, MAN2C1, SDCBP, ZDHHC2, TMED7, STK38, RIC1, ZNF324, VWA3B, TIMM17B, ZNF843, MMUT, GNG12,
AP3M2, TEX55, SMPD1, AVIL, SLC38A5, PLCD4, NHERF2, TRPC1, ATG2A, GTPBP8, TEX54, AVPI1, IKZF4, GARIN2, BTAF1, PROCR, NDUFAF7, ZNF585B, NHLRC2, MYG1, STX2, CRB3, ZC3H6, LSM7, CLTC,
SLC26A5, VGLL4, NPL, SCD, ZNF239, TMEM33, ANO6, ITSN1, DONSON, IGSF3, THBD, ANK3, KCNK6, AP5Z1, GEMIN2, FUT2, CCNI2, ZNF428, ARMC9, PLEKHO2, CLDN25, ACAP3, RBKS, FRRS1L, ANKIB1,
KIAA0825, USP34, UBA6, UFL1, TMEM51, LUC7L3, LMX1B, NAMPT, TSNAX-DISC1, ZNF570, LAMA3, SLC27A6, ZNF362, CDC27, KRT78, PEX12, CSTPP1, LPIN3, CGRRF1, RPSA, CENPS, RPS29, RPF2, OGFOD2, PGLS,
GDE1, FBLN1, INSIG1, ALG8, NETO2, CYP2U1, NFU1, RBX1, CIC, MEPCE, SPATA2L, ARK2N, C2orf81, NHSL3, APLF, SLC12A2, TM4SF5, SLC10A7, ITGB1, SFSWAP, RIBC2, NKAIN2, CYP2W1, RBM28, MARK2,
NCR3LG1, CHMP4A, ITGBL1, RO60, PIGF, BICDL2, SUPT5H, ZNF778, ZNF12, TNK1, SPRR3, HIGD2A, C8orf76, ELOVL1, TIMP1, FZD2, CLCN4, ASIC2, MCM6, RXFP4, PUM3, EIF2B4, CHMP2A, ATF5, PURA,
TBCE, CCNT1, YAE1, GADD45B, PAQR3, ANKRD49, MCM8, HCST, UQCC2, TRAV6, NT5C3A, MCC, HS3ST2, FSIP1, KRIT1, B3GNT5, VEGFA, CENPU, ISL1, PHKA2, IL17RA, SGK3, EMC9, NME6, USP28,
ATP5F1E, PCM1, GAR1, LARP7, NEDD8-MDP1, CFAP69, CFAP61, PTPA, COQ4, PNISR, ANKRD13C, FAM120A, GLO1, EXOSC5, INSIG2, ACTR1B, TRMT6, GOLIM4, PPP1R15B, ERCC6, TRIP4, RAB35, ITGB8, CASP6, UTRN,
THEM6, DRAP1, OSER1, CRYZL1, SRGAP1, EPS8, GNPTG, IWS1, BCL2L13, RDX, SS18L2, MREG, RNF40, CMC4, EHD4, SRRM5, EDRF1, NUDT9, DDX46, EMX2, USO1, GMPPB, MATR3, LNP1, PAFAH2,
ARMH4, EEF2, LGALS1, CLTA, ZNF799, IL1R1, PHF2, VDAC1, CEP295, GAS2, PIH1D2, UBXN2A, TNFRSF10A, ARTN, SFMBT2, MKI67, STK4, MDH2, CCDC14, SLC25A38, BLOC1S4, TCF25, TNPO2, EXPH5, H1-5,
PI16, RTP1, PITPNM1, CNNM3, LLPH, MAPKBP1, REXO1, FCF1, UTP15, RNASE11, EPRS1, NLN, BHLHE41, CASP3, FNBP1L, SLC25A42, PCNP, HTR5A, CHLSN, SGPP1, PSMC3, ZSWIM6, MTRF1L, ATP6V0E2, CTSC,
BCL7C, TK2, GYS1, RNF187, ST8SIA4, HOXC10, LPCAT3, CNP, DNAJC19, PARP2, NDUFAF4, TUT1, CDCA3, ZNF367, PHGDH, FRAT1, MDM4, H2BC15, GAS2L1, DMGDH, GRIP1, IBTK, HMCN1, LHB, LRRC8E,
UGT1A6, INTS4, ZNF227, TM4SF4, ZBP1, NDUFB3, LEPR, NOC3L, ARID2, ILRUN, SPATA33, PRSS22, FGFR4, IFI35, EFNB2, SCRN3, TRAM1, DHX29, TECR, RC3H1, HECTD1, MRPS18A, MLEC, SPRR4, CYB5D2,
DOT1L, SRRT, EXOSC10, BLVRA, BCAR1, PGS1, SLC4A8, BAG5, HDAC1, CRISP3, SH3BP4, YIPF6, LDLRAD1, TRIM17, RAB5A, RASSF6, NIF3L1, QTMAN, PCGF6, ZNF791, ECSIT, MTFR2, RPL36A-HNRNPH2, PIGB, DENND1C,
CD164, RNF227, CAMP, FH, NFKB2, DTWD1, RNASE7, C15orf61, NUP58, CYP20A1, CCDC8, EVPLL, GGCX, NDUFB10, MESP1, ABLIM2, CYCS, TMX4, PRR12, POLE3, LRRC47, POC5, ZNF274, CARF, MAGI1,
FBXO4, OR51E1, ODAD3, RPAP1, TENT2, LAMTOR3, JRKL, EMC7, SLX9, KLF16, CCDC71L, IFRD1, VPS26B, DBF4, HLCS, TUBA1C, USHBP1, VNN3P, MSMO1, NBEAL1, LRRC49, APPL2, RAB19, ASCC3, XRN1,
MAGOHB, STX16-NPEPL1, HNRNPC, ARL15, CBFB, ZNF222, MYPOP, INO80B-WBP1, MAPK7, AK9, PPIE, TUBB4B, FKBP7, GPR137B, C17orf75, CDC26, UBR2, CT62, ALKBH1, TPH2, NOL11, HDGF, HMBOX1, SH2D2A, CNRIP1,
GXYLT1, PNPLA6, RPL35A, SLC7A13, SSBP4, MRPL18, PLA2R1, DDX19B, ERVK3-1, ZNF473, LPCAT2, SKP1, PCBD2, BLZF1, SMS, A2ML1, MFHAS1, SPEF2, CRLF3, FBXL18, CPPED1, CALHM2, CCDC71, GSTCD, NSUN3,
GTF2H3, TTC38, HMGB2, IL16, SLC44A1, UBE4B, PDHB, CALY, PTPRS, DR1, ALS2, EPB41L4A, MYL6B, ZNF404, PRKCQ, XKR9, NIPSNAP1, ZBTB32, BSX, TMEM38A, TBC1D7, ANKRD23, CHP1, PSPC1, ACSL4,
KRT6B, HIGD2B, LGMN, ZNF407, ENGASE, TLE1, EIF5A, RDH8, MKNK2, ETV4, TIMMDC1, TBX3, GPKOW, MYL12B, PPP2R1B, PARD6A, CDC14B, ETV6, FASTKD1, COX20, EXOC6B, SAV1, PIPOX, PPP1R14C, RTCA,
MEGF8, CITED4, DBNL, LRIG2, DENND1B, RHOBTB2, EIF3D, PAAF1, NMT2, UBALD2, TMEM265, NR4A2, MICU1, TMEM154, TTC21B, NT5DC1, CHML, URGCP, STARD5, FBXO46, GFOD2, KLHDC2, ITGB1BP1, DYNLRB2, PITPNM2,
AJM1, STRADA, PTMA, WDR44, DRC3, METTL3, TOMM40L, NVL, CCDC62, MEF2B, CBLC, ISM2, CSTF2, HOXA6, POMT2, PEX3, ARHGEF12, DDX42, DACT3, ADGRL2, PIAS1, CEP83, ZC3H10, SETBP1, MRPS27,
RFC1, KLK2, PPIC, RBBP4, ETHE1, RPP38, LYAR, PGAM5, ADAT2, TBC1D2, UBE2R2, RAET1L, RPL27, ZC3H7B, TMEM126B, DLX3, RCAN1, TXNDC17, ARSA, PDYN, PRMT7, STX10, ATXN1, ZCRB1, POC1A,
NSFL1C, ABT1, ATG4C, NIPSNAP2, PPOX, KATNBL1, RRAGA, AP5S1, PHF8, SMARCAL1, NUDT12, SAP30BP, DDX27, ZNF174, MOCOS, MRPL10, ANKS1A, GSTZ1, SLC17A3, DHX33, UBE3B, NPW, WDR5B, CNN2, WARS2,
ACTR2, PGLYRP4, FGD4, PABIR2, SEMA6A, PFKFB1, GTF2F2, ZNF641, ZDHHC21, ZBTB47, ASF1A, INO80D, COQ5, SEC13, CSNK1G1, PDCD11, GAPDHS, PSMA5, ANKZF1, AAMDC, NPC1, TUBE1, ERLEC1, NMI, ZNF621,
MED16, COL9A3, COX10, PTK6, MDP1, MT1X, NSL1, TMEM175, PTPN23, CERS5, CHKA, TYMS, PCDHGC3, DPP6, ZBTB10, MTSS2, URM1, CLSTN1, MANBA, STIM1, TLR6, ORC6, MGST2, MARCKSL1, COL25A1,
MED23, ZBTB17, POLD3, UTS2B, MET, GMPR2, CNOT2, EIF5, ITSN2, B4GALT3, SCN4A, LMNB1, NAB2, AOPEP, CSF3, ZBTB4, COTL1, CCDC184, ELP6, PITX2, CDK16, MRPL34, IVNS1ABP, KIAA1191, CEP70,
ELF2, YKT6, KDM5A, NDUFS1, PCNA, CALR3, ERICH4, DRAM1, UPK2, SNX5, FAM180A, FUBP1, CNBD2, MEIOSIN, ZNF606, MUS81, COP1, NUP107, ASH1L, ZNF839, QRSL1, LINC03043, H2BC14, LCE6A, PPP6R3,
NAE1, CERT1, SH3GLB1, MB, CRLF1, LRP1, WDFY1, EMC4, METTL18, PLK3, ZNFX1, CYB561D2, WDR37, EPPK1, FGF9, RB1, GGCT, JPH1, FAM76B, MYD88, MLF2, KRTDAP, COX6B2, ZNF302, CYC1,
PSMD12, PSPH, USP21, KCNN4, DHX36, HEATR6, CALHM3, HAUS6, PFDN1, CABYR, NACC1, NME1, DUSP12, TNRC6C, S100A11, RIN1, GIN1, ROMO1, NCK1, ERCC8, TSEN15, TMEM258, NUP85, AHSA1, ARFRP1,
MYORG, WDR27, GUSB, PSENEN, RHOD, TMEM128, CEP350, SMIM26, UMPS, ANKRA2, PDHA1, PLEKHG2, TUSC1, TGM5, PISD, FUT7, DOCK4, LONRF1, ARL2-SNX15, ANKRD24, B4GAT1, CDADC1, ZNF821, SRP72, SRSF2,
PLCD1, TBL1X, CWF19L2, CARD19, CD22, IKBKE, COPZ1, CSTF1, NDUFAB1, PPME1, PYROXD2, DEMA1, TACO1, NDUFS4, ATXN2, MRE11, CPS1, C18orf21, MEF2A, VPS28, AP2A1, PRLR, EXO5, SECISBP2L, HSPA4,
KRT10-AS1, MACF1, SLC7A7, GLS, SRXN1, EPGN, DRC12, HOXC5, TMPRSS11D, ZFP3, CD58, GALNT7, GUF1, C5orf34, SLC5A1, POF1B, CINP, TAPT1, TFPI2, ARIH2, TESK1, ENPP3, GPR68, MTF1, MED21,
LURAP1L, CCDC169, WDR82, MED19, NME7, MAGEA11, SYDE2, TENT5A, HEXIM1, CNBP, NPR2, POLR3D, AMPD2, MMP15, SCIN, KDM1B, GAB1, C2CD5, WNT7B, KCNMB2, CWF19L1, TMEM131, TPRKB, TRIL, CASKIN2,
SGTA, PPP1R9B, HIGD1A, CATSPERD, FANCC, SLC48A1, SLX4, VPS4B, TWSG1, CLSTN3, TNFRSF10B, PTCD3, MACROD1, DUSP23, TOLLIP, MTRES1, LURAP1, LMBR1, ACP1, CNIH4, TAF1D, WWC1, SCAF8, KRABD4, NCAPD2,
SETD2, HGH1, SEC24A, S100A8, GDF9, SPINK6, PTPN13, ZNF221, TTC7A, SLC9A9, DCSTAMP, VCF2, ITPA, MCMDC2, WWOX, YES1, MARS2, ZMIZ1, RARS1, PASK, MKKS, LIMK2, RPL36AL, GUCD1, STK26,
LYSMD3, EIF2S1, AKAP10, ALKBH4, RAB10, AFAP1L1, GMNC, TRMT1, ZRANB2, RHBDL2, ZNF620, PRNP, CCT2, SPSB2, DYNC2I2, GAPDH, SOCS1, PTGR3, RTF1, ZNF215, SPP1, SLC25A44, BAX, F8, TNFAIP1,
MED11, HEBP2, SGCE, FOXN3, SHLD3, ZNF205, ADPRM, RAB6A, CCZ1B, RABEPK, TRIP6, ZC3H13, PI3, SERINC1, LRRC75B, TSC22D1, HAX1, UEVLD, IZUMO4, NAA16, DYNLT3, TBR1, CCDC80, GATAD2A, FEM1A,
CYB5D1, ZNF575, RAN, MAP2, KIN, USP48, PSMB7, MDH1, MVK, ISCA2, ADGRG6, QRICH1, ZNF793, ZNF229, UBLCP1, WDTC1, HARS2, CCNB1IP1, DZANK1, ANKRD1, SPDYC, SOST, PCYOX1L, LRWD1, IRX3,
CLCN2, DHDH, MRPL50, PHKA1, KIF20A, RSBN1, SUGT1, H2AC14, FBH1, PXT1, TUT7, TRIM21, S100A16, TEFM, MUC1, HDAC5, BEND5, POLN, IFI16, SLC9A8, ADK, ALDH6A1, TRAJ40, ZC3H15, FAP,
ECHDC2, CCDC7, AEBP2, GPR137, CPAP, ZNF432, REV1, VPS37D, BNIP2, LGALSL, KATNB1, COL12A1, CDKN2AIP, NUP98, ATF6, IRF6, TTC23, SERTAD4, C11orf98, RBL2, RAD52, N4BP2, RESF1, VPS13C, COPG1,
ZNF148, COPE, ABHD17B, DLK2, TMEM151B, SLC20A1, ATAD3A, ARIH2OS, ATAD2B, ADNP, RPL7A, PPP1R3G, PUS7L, NATD1, AFF4, KRT5, LRRC57, CPQ, CEP250, MGAT5, IGLV6-57, KRT1, CCNDBP1, TARS1, RNASET2,
EXOSC9, ZNF576, PIK3C3, ZNF600, C8orf58, KDF1, MYL11, VDAC3, ARHGAP28, ZC3H11D, ZDHHC4, MAFK, THRAP3, CYB561D1, PHYH, NEMP2, RASSF8, NAA10, CHRM1, HNRNPUL2-BSCL2, H2AC21, TMEM62, MOSPD3, DCUN1D4, PLAU,
SUGP2, CCDC86, HOMEZ, TFG, ESCO1, ALDH3A2, PEAK1, ZNF555, LIPM, FYN, PPM1K, NR1D1, TSSK6, UNC45A, KIFC3, ATG13, CEP135, ANKRD26, SHC2, CAGE1, COA4, MRPL54, QPCTL, RPF1, FAT1,
NDUFA2, STRN3, TSN, PPP3R1, DEPP1, LIMA1, NME3, NRDC, RPS20, ARHGAP1, GAS7, KIAA0586, DCTN5, H3C1, GMFB, SLC27A5, VEGFB, ITGA7, CENATAC, PPIP5K2, PLD2, MBOAT2, TEAD3, ZNF212, ADIPOQ,
GOSR2, C5orf22, STYK1, CNOT7, ZNF292, TTC17, CALR, SMCHD1, ASB6, MCOLN1, CASP1, CLUL1, EPHX1, MISFA, EREG, ZNF487, RNF167, INSL4, CDC73, CAVIN3, SET, INAFM2, AGL, KIF2C, PRELID3A,
DNAJC25-GNG10, FIGN, BBS1, RPS21, HSPA14, ZNF184, BCCIP, LRRC8B, KMO, BAIAP2L2, CD109, DIMT1, IL10RA, MRPL12, TLN1, SPTBN4, KMT5C, CDC50A, PKP2, DEDD2, PIK3C2A, TRPC6, CIMIP5, LPCAT4, SS18L1,
HBEGF, ANXA2R, MAPKAPK5, DPM1, DEPDC5, C2orf76, SYF2, GSK3B, TPD52L2, ELL, RAB29, SCP2, NGLY1, B4GALT6, SYNE3, KIAA0319L, MRPL1, LPIN2, SCNN1G, EGLN3, ACTA2, CHRNA5, HDAC3, POMP, ODR4,
RHOB, ZNF597, MIMS1, RAI14, OR6C70, CSKMT, USE1, EIF1AD, ELOA, TSLIG3B, PHC1, VSIR, ARHGEF38, ATAD3B, RRP8, ADAMTS18, ZCCHC14, KCNS1, MRPL44, TMC6, ZNF175, HGSNAT, TDG, SLC66A3, CDH5,
NT5DC3, TMPRSS4, DDX47, ARG2, IL23R, MAP4K1, CZIB, RFX5, TMEM14B, SYNC, TMEM45A, CORO2A, EIF4A1, MAB21L4, USP31, RNF185, STRIP2, IP6K1, SMC5, NPB, NDUFA10, SLC26A2, DNAJB11, FBXW4, SRR,
ANP32A, ITPR1, RPL36, DOCK7, ANAPC15, WDR25, SIAH2, SDCBP2, NUMA1, MEF2D, NSUN6, FBXO38, KPNA5, ZNF770, CD55, DDX50, TUFM, CTDSPL, P4HB, SLC67A2, AQP9, CASC3, HYLS1, SKA3, ECT2,
KRR1, ACYP1, RBM14, ZBTB41, UGP2, EFEMP2, INCA1, ATP6AP1L, BPIFC, NEMF, RNF168, OSBPL6, AKIRIN1, FRAS1, DSCR4, CALM3, ING4, VEGFC, POLE, XPOT, KAT8, TIGD7, GPX8, SLC35A2, GPR107,
FAM168B, RAB30, ANKMY2, SETD3, RANBP2, ITFG2, GPAT3, ENTR1, ZNF335, TTC23L, PEX11B, PSMD3, POLR1G, LRIF1, ITPKC, EFNB1, TKFC, XKRX, PPP2CA, PIGN, C6orf132, SIK3, NEK2, PRR15L, SS18,
PROM2, APBB3, AK8, MLX, AJUBA, EVPL, TRIM4, ZNF165, SEC23IP, NID1, MMP1, TUBG1, GPNMB, C2orf69, CBX1, C1orf52, FNDC8, ERP44, ZNF558, ANKLE1, POLR3A, MAP4, ZBTB26, DNM1L, CEP68,
ARAP1, ZSWIM8, FCSK, CFAP410, MAP7, ANAPC4, ZFYVE1, EMG1, RIPK1, LSG1, IQCB1, ARSJ, ACOT11, CAPN8, GTF3C1, NCOA1, KCTD3, UBA52, CDK5RAP2, GTSE1, XPNPEP3, PKP3, STMP1, SOX2, HNRNPK,
FAAP20, ZNF454, BCL2L12, PKIB, BLOC1S3, NLE1, ZFP90, TRAJ38, ALG12, MTHFD1, ARHGAP26, NQO1, CDS2, ZNF563, C11orf97, MXD4, HPS6, RC3H2, TIMM10, CELF4, XRCC2, FAM193A, AXIN1, ENDOU, TBK1,
RPS19, MRPL57, TMEM80, NEURL2, TRIM25, G2E3, RERE, ERLIN2, ANAPC2, FHIP1A, EIF3B, BOD1L1, ZNF782, RNF122, BZW2, BORCS5, THNSL1, CEP112, NIPA2, SNTG1, ZBTB40, HEATR1, ZCCHC4, MPLKIP, STRBP,
PPP2R5B, COX15, TMPPE, AKAP11, RIC8B, TMEM69, STK36, ZNF566, ALOX12, STT3B, RNF217, CYP39A1, RHBDF1, CFAP97, JAK1, ATP2C1, RREB1, NKAIN4, ZNF501, PAPLN, GPATCH3, HERC3, NSMCE1, BEND6, ACAD9,
ZNF8, GTF3C6, TRIM33, COXFA4L2, MED1, TMEM245, RPS6KA4, ME2, MCTP2, PPP6R2, ZNF442, MED18, CELSR1, C2CD2L, CACTIN, BRAP, BTF3L4, UGT1A7, PLEKHA2, AHCYL2, PCNX3, HSD17B12, TASOR, CIAO1, CHAMP1,
ATP5ME, KLHL40, PALS1, MID1IP1, FAM221B, ARL16, TPRA1, FAM8A1, KANK1, HIBADH, DCAF5, OSGEP, PEX39, GOLM1, GCN1, CAPN14, FKBP1A, IKBKG, GPR108, UGT8, PARP10, LOC730098, RTRAF, VAC14, SLC4A1AP,
OBI1, PP2D1, SLC17A6, POLR3C, UTP3, REST, NIPBL, ACOX3, C5AR2, LRFN4, TICAM1, CDC40, OTULIN, LNPEP, KLK7, SERTAD3, PTEN, GAS2L3, ILK, CPEB2, ACAT2, EEF1B2, ZNF284, BORCS8, TACC3

Transcription factor: ZNF750 (zinc finger protein 750)
